Organism: Sus scrofa
Source: Gene Ontology annotations
Aspect: molecular function
Evidence codes: IEA electronic annotation

Genes annotated directly (1):
- CACNA1C (calcium voltage-gated channel subunit alpha1 C): enables, IEA

GO term: voltage-gated calcium channel activity involved in AV node cell action potential
Enables the transmembrane transfer of a calcium ion by a voltage-gated channel across the plasma membrane of an AV node cardiac muscle cell that contributes to the depolarization phase of an action potential. A voltage-gated channel is a channel whose open state is dependent on the voltage across the membrane in which it is embedded.
Identifier: GO:0086056
Synonyms: voltage-gated calcium channel activity involved in atrioventricular node cardiac muscle cell action potential; voltage-gated calcium channel activity involved in AV node cardiac muscle cell action potential
Parent terms: is a voltage-gated calcium channel activity involved in cardiac muscle cell action potential
